# NAD+ binding

Organism: Homo sapiens
Source: Harmonizome dataset GO Molecular Function Annotations 2025
Set type: molecular function
Association: gene-molecular function associations from curated gene annotations
Measurement: association by literature curation

Genes (16):
- GRID1 (glutamate ionotropic receptor delta type subunit 1)
- SIRT2 (sirtuin 2)
- SIRT5 (sirtuin 5)
- ZC3HAV1 (zinc finger CCCH-type containing, antiviral 1)
- SIRT4 (sirtuin 4)
- HPGD (15-hydroxyprostaglandin dehydrogenase)
- SIRT3 (sirtuin 3)
- PARP15 (poly(ADP-ribose) polymerase family member 15)
- UXS1 (UDP-glucuronate decarboxylase 1)
- HADH (hydroxyacyl-CoA dehydrogenase)
- PARP14 (poly(ADP-ribose) polymerase family member 14)
- PARP9 (poly(ADP-ribose) polymerase family member 9)
- SIRT6 (sirtuin 6)
- SIRT1 (sirtuin 1)
- SIRT7 (sirtuin 7)
- CRYL1 (crystallin lambda 1)

Link: http://amigo.geneontology.org/amigo/term/GO:0070403
